Organism: Homo sapiens
Source: Enrichr library lncHUB lncRNA Co-Expression
Set type: genes whose expression correlates most with the named gene across public RNA-seq samples
Resource: https://amp.pharm.mssm.edu/lnchub/

Genes (100):
AKAP14, ANKRD66, APOBEC4, ARMC3, B9D2, C10orf95, C11orf97, C22orf15, C6orf118, CAPS, CAPSL, CCDC157, CCDC78, CCNO, CD164L2, CDHR4, CFAP107, CFAP126, CFAP144, CFAP157, CFAP161, CFAP184, CFAP206, CFAP276, CFAP45,
CFAP53, CFAP73, CFAP77, CFAP90, CFAP99, CIBAR2, CIMAP3, CIMIP1, CIMIP2A, CLXN, CNGA4, CROCC2, DNAAF1, DNAAF3, DNAAF6, DNAAF8, DNAI1, DPCD, DRC1, DRC10, DRC12, DRC2, DRC7, DYDC1, DYDC2,
EMC9, ENO4, ERLN, ETDA, ETDB, FAM170A, FANK1, FOXJ1, GAS2L2, HSFX3, IFT43, LRRC10B, LRRC18, LRRC23, LRRC43, LRRC46, LRRC71, LRRC73, MORN2, MORN5, NDUFA11, ODAD1, ODAD4, OSCP1, PIERCE1,
PNKP, PTOV1, PTRH1, RFXANK, RIBC1, RIIAD1, ROPN1L, RSPH1, SAXO4, SNX22, SPAG8, SPEF1, SPMIP6, STOML3, TEKT1, TEKT2, TEKT4, TMEM190, TPPP3, TSNAXIP1, TTC21A, TUBA4B, WDR38, WDR54, ZMYND10

Gene set: SMIM10L2B-AS1
